Tooth Demineralization
Rattus norvegicus, Rat Genome Database disease ontology annotations

A tooth's loss of minerals, such as calcium in hydroxyapatite from the tooth matrix, caused by acidic exposure. An example of the occurrence of demineralization is in the formation of dental caries.

Identifier: DOID:9004003
Synonyms: Tooth Hypomineralization
Parent terms: is a tooth disease
Child terms with annotated genes: dental caries (6); Odontohypophosphatasia (1)
Evidence codes: ISO sequence orthology

Genes annotated directly (1):
- Fam20c (FAM20C, golgi associated secretory pathway kinase): ISO PMID:23325605

Further genes annotated to more specific terms (7):
Alb, Alpl, Bcor, Camp, Fpr2, Il1b, RT1-Bb
